Organism: Dictyostelium discoideum
Source: Gene Ontology annotations
Aspect: cellular component
Evidence codes: IBA biological aspect of ancestor; IEA electronic annotation

Genes annotated directly (2):
- DDB_G0280527 (RapGAP/RanGAP domain-containing protein): part of, IEA
- DDB_G0288949 (hypothetical protein): part of, IBA

GO term: TSC1-TSC2 complex
A protein complex consisting of at least tumerin and hamartin; its formation may regulate hamartin homomultimer formation. The complex acts as a GTPase activating protein (GAP) for the small GTPase (Rheb), and inhibits the TOR signaling pathway.
Identifier: GO:0033596
Synonyms: tuberin-hamartin complex; tuberous sclerosis complex
Parent terms: is a protein-containing complex; part of cytosol
